# GAP1

Organism: Saccharomyces cerevisiae
Source: Enrichr library PPI Hub Proteins
Set type: proteins that physically interact with the named protein or belong to its complex
Resource: http://amp.pharm.mssm.edu/X2K

Genes (169):
ERV25, PHO86, LEM3, IRC22, TPO2, SHR3, FMP45, YPT1, PMC1, ERP2, SSH1, PHS1, GAP1, GPI11, YMD8, WBP1, ELO1, DPP1, MCD4, UIP4, FLC1, CWP2, VHS3, NEO1, VMA6,
PER33, DCW1, GPI17, AKR1, SLY1, OLE1, PDR5, FAA3, VOA1, PMP3, ORM2, BSC6, AGP1, ERV41, SAC1, NSG2, GPI14, DFG5, COS4, ERG3, ERP4, NSG1, HXT1, CHS1, ITR1,
SND3, GSF2, ERP1, NKP2, ERG24, QDR2, UBP1, ORM1, YOP1, SNQ2, KRE1, CPT1, EMC5, SMI1, FET3, SWH1, SDS23, YDC1, EMC3, PMR1, RBD2, SWP1, CSG2, GPT2, CHO1,
HXT3, DUR3, SPF1, PMT7, CAN1, EMC2, ATG27, ERG4, PPZ1, KEX1, SEY1, MIA40, DOS2, TPO1, RET2, GOT1, HSP30, PHO84, SPC1, DOP1, YVH1, SCS7, DIP5, PUT4, AUR1,
SUR2, GTT1, RET3, TVP15, GPI8, IST2, CHS7, FEN1, PMP2, COS8, FTH1, YHM2, SEC24, MSRA1, FTR1, HNM1, SNA3, GPI13, YPS3, LYP1, CCW12, YET1, ERG25, SVF1, TPO3,
EMP70, MUP1, SEC4, LAC1, PDR12, CAB3, SNL1, ERV29, MSC7, HYR1, OST1, KEX2, GAA1, HXT5, ARF1, SOP4, SLC1, ALG6, CBR1, ARF2, SEC63, SIT1, PIS1, FCY2, SPC2,
DAL5, GAS1, PKR1, PLM2, GNP1, SFT2, TNA1, FLC2, ERG26, ERG1, ERG11, ARL1, VMA21, COS1, HXT7, SAM3, RTN1, ERG5, BAP2
